Phenotype: abnormal anatomical region morphology
Species: Xenopus laevis
Database: Xenbase phenotype annotations
Description: Any unspecified morphological anomaly of the anatomical region, such as, for example, abnormal shape or colour.
Identifier: XPO:0141316
Synonyms: abnormal morphology of anatomical region

Genes whose perturbation gives this phenotype (2):
- atp6v0c.L (ATPase, H+ transporting, lysosomal 16kDa, V0 subunit c L homeolog): mRNA injection PMID:21761475
- atp6v0c.S (ATPase, H+ transporting, lysosomal 16kDa, V0 subunit c S homeolog): mRNA injection PMID:21761475
